Organism: Homo sapiens
Source: ChEA3 tissue library, all tissues
Content: genes co-expressed with the factor in samples of this tissue

Co-expressed genes (300):
SRRM2, TRAPPC10, ACIN1, LENG8, DDX17, UBR4, NLRC5, TRRAP, KDM5C, MLLT6, ARHGEF1, NUP210, KDM2A, WASH5P, MCM3AP, DENND4B, SUN2, CYTH1, CCDC88C, FAM53B, SUPT6H, TYK2, DNM2, SRCAP, KLF13,
TMC6, SLC7A6, TEP1, TMEM63A, SF1, SP1, CHD3, BLTP2, STAT6, BAZ2A, RP11-488L18.4, PBX2, KMT2B, KHNYN, ANAPC2, CMTR1, SNRNP70, GRK2, MTOR, ABCA7, OGT, PRPF8, ADCY7, NBEAL2, ASXL1,
AKNA, EHBP1L1, GCN1, ATP8B2, RBM33, TMC8, ARHGAP4, GAK, EML3, CUL9, ARHGAP45, DIDO1, LDB1, HUWE1, PLCG1, RASGRP2, PPP6R1, SBF1, SEPTIN9, HTT, ETS1, BRD2, MYO9B, RP11-397G17.1, LRCH4,
MED13L, DNAH1, ATXN2L, UPF1, RASA3, WDR81, DIAPH1, CARMIL2, DCAF8, CABIN1, AHSA2P, ZNF592, TMEM259, NUMA1, CICP14, ATP2A3, NOP9, SMG1, RNF213, RNF169, CLASRP, CPSF7, TCF20, FBRS, RAPGEF1,
ENGASE, FAM193B, INPPL1, CNOT1, ATM, ARHGAP30, PRRC2A, NR2C2, ARHGEF2, IKZF1, SMCR8, TLN1, DDX39B, DNHD1, CSNK1G2, HDAC7, USP19, USP24, DHX38, AHNAK, UBTF, STAT5B, HNRNPL, PKD1P1, ADAR,
KMT2D, UBP1, MAN2C1, NLRP1, KDM7A, SYMPK, MED15, PIEZO1, UBR5, SETD1B, RP11-958N24.1, CIC, CREBBP, TATDN2, NEURL4, EP400, ESYT2, PLCB2, TUBGCP6, ZSWIM8, SNRNP200, CARD11, DOCK2, CDC42SE1, ARAP1,
TAOK2, TRIP12, SMG5, KDM3B, RBL2, VPS13D, ELF4, MACF1, ZMIZ2, NDOR1, ZNF609, FMNL1, REXO1, POM121, SPG11, SEC16A, SEC24C, ARHGEF18, RASAL3, SUGP2, HNRNPUL1, HCFC1, PACS1, USP36, ISY1-RAB43,
NPLOC4, NSD1, EVL, CCDC88B, DOCK8, U2AF2, MOGS, WDTC1, GRK6, MINK1, DCAF15, TEPSIN, PI4KA, CTDSP2, ANKHD1-EIF4EBP3, IGF2R, BIRC6, KAT6A, PHRF1, WDR26, GVINP1, ATXN1L, HIRA, NCKAP1L, CHD4,
SH3BP1, ANKRD52, EIF4B, DGKD, WNK1, PCNX3, CLUHP3, XAB2, CLCN7, CSK, PRRC2B, RP11-219A15.1, UBN1, ZAP70, ITGAL, TAF1, EP300, NUP153, JADE2, PCNX1, NOP53, INTS1, CCAR2, PSD4, MAML1,
CLK2, ARFGEF2, RP11-564A8.8, MED12, ZNF316, PPP1R9B, TBC1D2B, MAPK8IP3, RNF44, POLE, HERC2, HECA, BLTP1, HERC1, MPRIP, IL10RA, STK4, TCF7, ZDHHC5, MYH9, UTRN, CRAMP1, RPL23AP42, TRAPPC14, TAF1C,
GTPBP2, IL4R, MTA2, DDX42, ILF3, AKAP13, HMGXB3, NUP98, GLYR1, POM121C, EIF4G1, PIK3CD, RNF166, GPR42, SGSM2, ATXN7L3, PRR12, SYVN1, BTN3A1, PPIL2, BAG6, KCTD9P4, GRAPL, TGOLN2, MEF2D,
PPP1R12C, AKAP17A, MCL1, SIN3B, SRRT, EEF2, VPS13C, DGKA, NUFIP2, DENND1C, MARF1, RALGDS, CAPN15, BCL9L, RHOT2, WIPF1, JMJD7-PLA2G4B, PTPRC, MED13, BTN3A3, ATXN7, SH2B1, EXOC7, TCIRG1, SETD1A

Transcription factor: ZBTB40 (zinc finger and BTB domain containing 40)
